FKBP3
Homo sapiens, miEAA, NPInter mature

microRNAs (8):
hsa-miR-214-5p hsa-miR-216a-3p hsa-miR-3681-3p hsa-miR-379-3p hsa-miR-452-3p hsa-miR-4676-3p hsa-miR-892c-3p hsa-miR-93-3p
